# homeostasis of number of cells within a tissue (GO:0048873)

Organism: Gallus gallus
Source: miEAA, GO Annotations indirect mature

microRNAs (1):
gga-miR-221-3p
